Organism: Homo sapiens
Source: Harmonizome dataset GeneSigDB Published Gene Signatures
Set type: PubMedID
Association: gene-PubMedID associations by PubMedID of publication reporting gene signature
Measurement: association by data aggregation

Genes (129):
ACVR2B, ADA, AKR1B1, APLP2, ASAH1, ATP6V0C, AZU1, BLVRB, CACNB3, CCL3, CCND3, CD19, CD302, CD33, CD36, CD63, CD79A, CD79B, CD81, CDK9, CEBPD, CFD, CFP, CHRNA7, CLU,
COL9A3, CSF2RA, CSRP2, CST3, CSTA, CTSA, CTSD, CTSG, CXCL2, CXCL8, CXCR4, CYFIP2, DBN1, DNTT, DPYSL2, ELANE, ERG, EZR, FAH, FCER1G, FES, FOSL2, FTL, GLIPR1, GLRX,
GRN, GTF2E2, HOXA9, HOXB6, IFI16, IL18, IL7R, ITGAX, ITGB2, KIT, KYNU, LAMP2, LMNA, LRPAP1, LTC4S, LYN, LYZ, MAN2B1, MBOAT7, MCM3, MEF2A, MGMT, MLLT11, MPO, MYB,
MYL6B, MYO1F, NAMPT, NEK3, NFYA, NME3, NME4, NPY, OS9, P4HB, PCBD1, PLAGL1, PLCB2, PLD3, PLEK, POU2AF1, PPBP, PPIF, PRKCD, PRTN3, PSMA6, PTPRCAP, PTX3, PYGL, RAG1,
RBBP4, RHOG, RNASE2, SAT1, SERPINB1, SLC75A1, SMARCA4, SNRPN, SPI1, SPTAN1, SRGN, STMN1, STOM, STXBP2, TALDO1, TAP1, TCF3, TIMP2, TNFAIP2, TNFRSF25, TOP2B, UBL4A, UPP1, VCAN, VPREB1,
ZFP36L1, ZNF22, ZNF91, ZYX

Set: 11108479-SuppTable2
Study: PMID:11108479
Link: http://genesigdb.org/genesigdb/signaturedetail.jsp?signatureId=11108479-SuppTable2
